Curated Gene Ontology annotations of one organism
Evidence codes: ISS sequence or structural similarity

mitochondrial inner membrane (cellular component, GO:0005743)
- MT-CYB (Cytochrome b): located in, ISS

Organism: Akodon lindberghi
